Organism: Homo sapiens
Source: Enrichr library Epigenomics Roadmap HM ChIP-seq
Set type: genes marked by a histone modification in a cell type, from ChIP-seq
Resource: http://www.roadmapepigenomics.org/

Genes (79):
A1BG, ABHD16B, ACADS, AGER, BACH1, C1RL, CDH26, CLDN20, CNPY2, DDAH2, DQX1, DST, DYRK1B, ECI1, EGFL7, FIS1, FOXO3, GDPD3, GNB3, GPR146, GVINP1, HDAC10, HOXA3, JMJD7-PLA2G4B, JMJD8,
KCNK7, KDM6B, MIR107, MIR134, MIR299, MIR328, MIR411, MIR668, MIR671, MIR877, MIRLET7D, OR10AD1, OR2L2, OR2L3, OR2L5, OR2L8, PLA2G4B, PNPLA2, POLR2C, R3HDM2, SIRT7, SLC13A3, SNHG15, SNORA64, SNORD33,
SNORD34, STOML2, TAF10, TAS2R19, TAS2R20, TAS2R30, TAS2R31, TAS2R33, TAS2R36, TAS2R43, TAS2R45, TAS2R46, TAS2R50, TNRC6C, TRAK1, USP21, ZMAT2, ZNF117, ZNF490, ZNF595, ZNF609, ZNF708, ZNF716, ZNF718, ZNF726,
ZNF728, ZNF732, ZNF90, ZSWIM1

Gene list: H3K36me3 CD34 Primary Cells
